# positive regulation of ossification

Organism: Sus scrofa
Source: Gene Ontology annotations
Aspect: biological process
Evidence codes: IBA biological aspect of ancestor; IEA electronic annotation; ISS sequence or structural similarity

Any process that activates or increases the frequency, rate or extent of ossification, the formation of bone or of a bony substance or the conversion of fibrous tissue or of cartilage into bone or a bony substance.

Genes annotated directly (3):
- NELL1 (neural EGFL like 1): involved in, IBA; IEA
- PTN (pleiotrophin): involved in, ISS
- SOX11 (SRY-box transcription factor 11): involved in, ISS; IEA

Genes annotated directly: involved in, IEA (6):
- BMP4 (bone morphogenetic protein 4)
- CCN3 (cellular communication network factor 3)
- BMPR2 (bone morphogenetic protein receptor type 2)
- PTPN11 (protein tyrosine phosphatase non-receptor type 11)
- WNT5A (Wnt family member 5A)
- ZBTB16 (zinc finger and BTB domain containing 16)

Further genes annotated to more specific terms (21):
- ACTN3 (actinin alpha 3)
- ACVR2A (activin A receptor type 2A)
- ALOX5 (arachidonate 5-lipoxygenase)
- ATP2B1 (ATPase plasma membrane Ca2+ transporting 1)
- ATRAID (all-trans retinoic acid induced differentiation factor)
- BMP2 (bone morphogenetic protein 2)
- BMP6 (bone morphogenetic protein 6)
- BMP7 (bone morphogenetic protein 7)
- BMPR1B (bone morphogenetic protein receptor type 1B)
- CCN1 (cellular communication network factor 1)
- FBN2 (fibrillin 2)
- FZD9 (frizzled class receptor 9)
- I3L7W9
- ISG15 (ISG15 ubiquitin like modifier)
- LTF (lactotransferrin)
- MEF2C (myocyte enhancer factor 2C)
- OSR1 (odd-skipped related transcription factor 1)
- PKDCC (protein kinase domain containing, cytoplasmic)
- PTH (parathyroid hormone)
- SLC20A2 (solute carrier family 20 member 2)
- SLC8A1 (solute carrier family 8 member A1)

Identifier: GO:0045778
Synonyms: positive regulation of bone biosynthesis; positive regulation of bone formation; up regulation of ossification; up-regulation of ossification; upregulation of ossification
Parent terms: is a regulation of ossification; is a positive regulation of multicellular organismal process
Regulates: positively regulates ossification
Child terms with annotated genes: positive regulation of bone mineralization (23)
